Organism: Homo sapiens
Source: Enrichr library ENCODE TF ChIP-seq 2015
Set type: target genes near binding peaks of a transcription factor in ChIP experiments
Resource: http://genome.ucsc.edu/ENCODE/downloads.html

Genes (2000):
TOP3A, FES, AFG3L1P, EEF1G, MIR212, C16orf78, SAP30L, CKLF, KLHDC3, CYB5R5, PRUNE2, FABP5P3, TEN1-CDK3, VMA21, KCTD6, DCTN4, MARCHF5, DYNLT5, ZNF468, MBTPS1, OXSR1, KDELR3, TMTC2, RB1, NOP9,
MYO6, C1orf159, GCHFR, EEIG2, PFDN2, SRRT, PLEK2, CD63, RPL22, KIF18B, GLRA1, THBS4, METAP1D, CEP57L1, TINCR, BMPER, C1QTNF6, HEYL, TRAPPC3, ZNF394, LOC386758, KIAA1586, TSC2, LGI3, MIMS1,
ZNF585B, AKTIP, IFT56, LRGUK, ARIH2, LDHD, GEMIN8, FER1L5, SKIL, CLIP1, WASHC4, FBLL1, SCNN1B, USP25, SPEF2, CNDP2, ULBP3, LPAR1, SASS6, RHNO1, GATD3, AP3M1, PAN2, THUMPD3, LOC100505715,
IRF9, VPS29, TM9SF1, DCDC1, GOLM2, ERLIN1, EIF4A3, FTO, ELMOD1, PERP, TPRN, SNED1, PLEKHB1, BIK, ABCF2, GLT8D2, RNU11, MRPS33, NXPH4, CPXM1, NMNAT1, GALNT11, LRRIQ3, CHM, SHKBP1,
VTI1A, TRIP13, MOCS3, ECHS1, SCAND2P, APLP2, POM121L2, MFSD6, SEMA3A, FRMPD4, VIRMA, TMA7, HINFP, ASB6, ARMCX2, ZMYM4, FASTKD4, HIGD2B, LOC100287015, SLC8B1, DPYSL4, ZC3H18, ARF4, MTRFR, MCEE,
JMJD4, STAT3, ARFGEF2, RPS15, CTSD, KLC4, RACGAP1, PRCC, FARSB, MIR3960, TAF10, GEMIN7, COPG1, NOVA1, RSU1, RPS7, SHARPIN, EMID1, BCL2L2-PABPN1, BABAM2, HSPB6, BAX, CFAP58, CDKN2AIP, ADAMTS3,
MANBA, PRMT9, VPS51, CALHM2, COL5A3, FICD, MFSD12, PDSS1, C22orf23, COMMD9, UBA2, COX14, DEDD, TRIAP1, ELFN2, KLHL32, COQ5, TGFBR1, PSME3, NEMP2, SETDB2, ZNF804B, VSIG2, C1QTNF2, SNX24,
EXO1, C2CD4A, SKAP1, TNFRSF25, SQOR, EIF3E, CEP20, SLC7A4, SERINC1, FAM86C1P, CYP2U1, HIP1R, STRIP2, ZFPM2, IDH3B, HHIPL1, PDSS2, SIRAL1, ZNF71, NDUFV3, ZSCAN2, CIAPIN1, RPS6, POLE3, NSMCE1,
ABHD11, MLLT11, ZSCAN30, E2F7, HIF3A, STK10, ZFAND1, RPA2, GGCT, IL13RA1, LTV1, ARHGAP4, DNAH8, OVCA2, SNX19, EPG5, LHFPL2, TMEM88, TRAPPC13, MTARC2, PACS2, POLR3E, TTC21B, WDR72, B3GNT2,
PCNA-AS1, HINT2, RTTN, GFOD2, INO80B-WBP1, DUSP19, SCRIB, GJC3, POLR2J4, FAM53A, VPS53, ABCB6, TGM2, CLYBL, IRAK3, CLDN23, PRMT2, PEX11G, FAM184B, DZANK1, PUM1, ZNF774, TSPYL5, EPHA8, TMEM131,
LMAN1, SLC35A2, MATN3, SRD5A1, LOC100506013, CTU1, BCAS3, MED6, PLA2G12A, PCDHB15, ZSCAN12, ZMIZ1, PITHD1, LOC375190, ZNF23, VPS11, DSCC1, CWC22, SLC9A7, ADAMTSL1, TMPRSS12, RNASET2, ACOT12, NOC3L, ATRAID,
CHRNB2, GINS2, STXBP2, IQCC, LOC286189, PIAS2, FERMT2, IDH1, HSPB9, GADD45B, PGS1, HDLBP, MAN2B2, TRAM2, LOC284648, ORC5, IKBKB, EXD3, DNAJC25-GNG10, GHDC, GFER, EDEM3, XRRA1, LOC338758, ATP5PB,
UXT, SLC44A3, CYCS, TBL3, CFAP74, NSUN2, CES2, RBM8A, CCDC180, ATP5F1E, CDK19, TRIP11, ZFAND2B, CMPK2, LOC646762, RPS26, GAPDH, AAK1, TJP2, CYTL1, ALKBH4, ANPEP, IPO13, TDRD10, PKP2,
UQCRQ, ACBD3, ATE1, TMEM135, C3orf62, LOC728024, ABCB10, SPAG8, ZNF771, NHLRC1, MTF2, SOD3, DCAF6, NUTF2, KLHDC4, TIMM44, ATG9A, MICALL1, RELL1, PRRX1, NIP7, AIDA, SPRTN, ZNF408, KDM4D,
SORBS3, NAALAD2, CDK11A, PPID, DTL, ASCL1, CFAP251, CAMLG, KL, THAP6, BSN, ARMC9, POM121C, CCDC178, NFIC, LOC339529, ZNF362, ZNF600, PSMD2, RAB3IL1, LPAR2, GABRE, RAB3A, PPP2R5D, ZBTB26,
LOC100294362, P2RY6, FN3KRP, RIMS1, ANAPC1, SND1, SEMA3C, ZNF808, TRIM59, EIF2B1, QTRT2, THSD1P1, LONP1, HNRNPA3, LHX5, BOD1L1, MIGA2, MAP2, ARL3, ACBD4, SCN9A, BICD2, LRRC42, EIF4ENIF1, MFAP1,
CPTP, TIGD7, PHOSPHO2-KLHL23, LCN10, HAUS5, RNF135, CEP44, SDF4, UBXN2A, CCDC43, PTPN5, SC5D, ADPGK, LETM1, PCDHA13, SLC30A1, CLASP2, NPPC, CUX1, PARP16, RILPL1, COA3, DHX35, PARPBP, STARD4,
CHKA, UBE2V1, ADORA2A-AS1, SCFD1, TMEM25, FASTKD5, DHX57, LOC100507564, DCBLD1, PKP1, NT5C3A, SRRM1, ATP1A1-AS1, IKZF3, HDAC11, PREX1, RMND5A, FAM111A, SURF4, C11orf71, SLC26A2, PHF20, ZNF510, WASHC2A, SYF2,
PTRHD1, NUDCD1, AUNIP, ZMPSTE24, BBS1, CD40, TRMT10C, FANCD2, ALKAL1, FRA10AC1, NUP153, RABL2B, SWI5, OPTN, NEDD4, SRFBP1, SUSD1, HUWE1, GUSBP4, THBD, BLVRA, LOC100302401, ROCK2, ABCA5, TANGO2,
TGS1, SEC24C, EIF2AK2, YPEL1, LLGL1, PHOSPHO2, DSG3, PCGF3, UFL1, SF1, H6PD, SNORD83B, PDE6B, SRP72, DDX25, COL1A2, PLAGL2, SIDT2, PCGF1, ARF5, RALGDS, LMAN2, MRPS12, PLK2, FLJ35024,
ZNF470, DCUN1D2, ZNF830, ZNF397, MSRB1, GJB2, SYAP1, SNHG3, ZNF660, CCZ1B, ORMDL1, CDC6, PDGFRB, SLC17A8, LOC401052, DELE1, VTA1, LOC100499484, MRPS27, STT3A, CNOT7, DDB1, TIGD5, PRR5-ARHGAP8, STOML2,
LOC100287177, ZFAND3, NDUFV1, PHF6, MED28, CAMK1, RASGRF2, REXO1, BRPF3, TWF2, DUS1L, RAET1G, GPR63, DAW1, FLJ33065, ROPN1L, MIR4497, C1orf21, ZNF706, TBC1D22A, TRIM28, SRSF2, LOC100127983, AMN1, ITM2C,
FKBP3, LINC01530, PACSIN3, ATG16L2, HEATR5B, VEZT, LOC100289495, DIMT1, TAF13, PET117, CNKSR1, OGFOD1, GLIPR1L1, AFTPH, SLC39A1, TINF2, SH3KBP1, SLC20A2, BLM, AHSA2P, CDC42SE1, ZNF426, MYL12B, RPL37, RNF32-DT,
OTOP3, LOC100130581, TKFC, SCAMP2, RPE, HLCS, TNFRSF11A, KLHL31, ELP4, G6PC3, PNMA3, INTS7, CASP8AP2, RHBDL3, PPP4R3A, GCN1, ZCRB1, ATRNL1, MED10, BATF2, DDX3X, PDE3A, PRORSD1P, CFL1P1, ADGRV1,
EPHB6, GPR139, ERBB2, ERP44, DYNLRB2, GNAZ, COMMD3-BMI1, COTL1, WDR33, MAGOH, ADAMTSL3, INTS13, H3C2, FAM47E-STBD1, ORC3, ANAPC13, RTN4RL1, PPP2CA, ZFP90, RPL21P28, METTL13, CYC1, KCTD10, SOX3, ICMT,
TMEM177, SERPINH1, NUDT1, SETD3, GOLGA1, TMCO4, ADAM23, FAM76A, WFDC5, SPTSSA, GCSH, PRKAB2, SRP68, ZNF579, FMNL1, CFAP20, SSH2, CXCR4, GTF3C4, APOBEC3B, CDK11B, ARVCF, DANCR, METTL6, RSL24D1,
EEF1AKMT2, CNTNAP4, CCDC159, PPP1R13B, ENO4, H4C1, GTF3C5, ZNF845, NIT1, SSR3, PTPN6, INTS15, ARPC5, PCYT1A, VPS4B, DNAJA3, MRPS9, SLC30A6, LOC147727, FNDC11, POP1, LYRM2, DNAAF9, ERICH1, CA4,
SMUG1, PPP1R3G, ERVK13-1, PHYHIPL, THAP8, ZNF813, C4orf46, KDM6A, NRGN, TEX22, NXT1, PDIA4, ACTR10, LRRC40, CCDC87, USP7, LOC254099, ALOX15, TMEM43, GPATCH4, ZNF593, TLN1, PGM2, CPED1, SPAG5-AS1,
TMEM8B, APEX1, FGF14-IT1, PAX6, TSLIG2, SMYD4, DNAH7, NDUFA10, KCTD5, SOCS3, RETREG3, HBP1, HEBP2, UTP20, CTNNA2, DRC4, PHF7, GBX1, EFCC1, PLA2R1, GSX2, RNPS1, RPS23, ZNF587, RUVBL1,
CRYGD, INTU, VPS37A, ZNF74, CFAP100, CALCRL, HS6ST3, ZNF805, MVB12B, SNRK, PON1, ZNF263, PRSS23, GUCD1, SYNGAP1, ZNF598, CAMKMT, HSP90AA1, MIR375, PRTFDC1, FZD5, AIG1, DOLK, FBRSL1, DNAJC24,
OIP5, PLEKHH1, SMARCC1, DENND2B, DSN1, CPSF2, ITPKC, HEXA, MOSMO, MAP3K3, RXFP3, REPIN1, FLYWCH2, ZFP62, USP53, VCPKMT, HMGB3, CHCHD5, ZNF75A, AHI1-DT, CSRNP1, NDRG2, SSH3, RBM27, ZFYVE9,
LTBP1, RRP9, LOC389033, RIC3, INKA1, HERC1, HAPSTR1, ABCG2, SHROOM2, H2AC11, GRK3, SFRP1, HSPA12B, BRD9, TTBK2, FAM149A, MDM4, PYGO2, NRDC, PRR29, RGS16, NUCB2, UBAP1, EDC3, PPP4R1,
FGFR1OP2, RPL35A, CDH18, ANAPC16, TTC23L, LPIN3, ZRANB3, MPI, PCDHAC1, RYK, BCLAF1, SLC13A4, ZYX, SART1, MIR4651, CSTPP1, NECAP1, OPLAH, TARS1, ZNF664-FAM101A, ZNF664, SH3PXD2A, EOLA1, TRAPPC8, VPS13B, AJAP1,
COMMD3, RGS9, COX17, EDRF1, ARL6IP6, KRT10-AS1, GAS1, PIGA, CCNL2, P4HA3, TICAM1, METTL5, ATP6AP2, LNPK, PSMA5, KLC1, LOC400236, NUDT11, MNS1, NFE2, TM9SF2, TMED2, BMP8A, SLC22A15, FADS2,
ABCC6P1, WRN, RPL21, UGDH, MYRIP, MIR4645, RCSD1, ZDHHC16, CNOT11, CFAP95, GPR37L1, LOC643037, WAPL, FOXM1, GPR180, FBXL20, JPH3, TSNARE1, USP9X, DIDO1, BKGD, MANSC1, DHRS1, COXFA4L3, TMEM267,
HIGD2A, TIMM17A, TBCD, MRFAP1, PTGES3, MARK4, COPS9, PRELID2, DOCK5, GSTM4, LINC02872, ARHGAP10, TBL1XR1, RIMKLA, ABCA7, HEATR1, NOL8, NEMF, ACTR2, MIR367, MRPS23, RBIS, ZNF594, GLI4, GOSR1,
C1D, DNAJC18, SEPTIN11, ACSS3, MSL3B, SPIRE1, DALRD3, PSD3, CHD4, TSR3, TXN, SPOPL, GPKOW, CWC15, PIF1, ALG12, HSBP1L1, FLVCR2, VPS26C, RFT1, MAK16, EIF3J, ZNF821, MAP2K3, LRRC71,
SMCHD1, SGCB, FABP7, USP15, SEC14L1, TIGAR, ZNF286B, RSL1D1, H2AC4, INO80B, RPRD1A, RAX, XTBD1, CAPRIN1, SKIC8, NUDT12, ZNF322, RPL23AP7, METAP2, SNRNP40, SEC24A, SSBP3, CEP83, NDUFB3, CEP95,
ST3GAL4, LOC100505648, HSPA8, CENPO, LARS1, KICS2, PABIR1, LRRC47, GOLGB1, NTPCR, MRPL32, NCLN, FAM131C, RABEPK, LOC100268168, EOLA2, CASP9, H3C7, SLC43A2, MARCHF6, LETMD1, ZDHHC8BP, EIF4G2, MRE11, PANK3,
EPB41L4A-DT, ZNHIT1, PKP3, SUV39H2, ACTR5, GPX8, ENPP2, RAD54B, CFAP144, NIPSNAP3B, SLC27A6, PI4KB, LARS2, RAB1A, IFRD1, RIPPLY3, ITPRIPL1, MIR210HG, CERK, EMC7, EPSTI1, LOC400891, PAFAH2, RNF187, GGT7,
PDE6D, PRDM4, ZNF740, NQO2, CEP112, SYNPO2, EXOC3-AS1, TERT, RALGAPA2, FLJ37035, F2R, GSTCD, CYB561, TTC28-AS1, MZT2B, ZDHHC7, ABCB4, LOC100288524, MAPK8IP3, ZNF442, CDK5, SIRT5, MACO1, RPL14, MIR3655,
LOC642846, ENDOV, CCT4, NUDT18, FASTKD2, TMEM176A, CPSF1, C16orf95, ZNF546, SPCS1, GREB1L, ANO5, LOC283481, FKBPL, ALAD, LOC728323, RPS8, C19orf48P, ZPR1, EIF2B2, DYRK3, REV3L, PSMA8, BSX, DNAJA1,
SPDYA, PTDSS1, LOC100129196, USP35, HSPA7, ZNF773, KLHDC8B, SEC61G, ZNF526, LOC283143, LAMC1, MAGOHB, NRIP3, HSPA6, STARD9, RPL13A, LRP12, ARL2BP, MCIDAS, ZBTB42, CCKBR, HIPK2, MPHOSPH10, SYVN1, OSGEP,
SNX5, LOC100506068, STARD8, RALGAPA1, KDM4B, UBE4A, LOC144486, CAPZA1, C17orf100, CKMT2, ACO2, GMCL1, HACD4, SPTY2D1, SPAG7, HDAC4, NRIP1, FBXO3, SCN4B, BCL2L2, ZNF574, ERCC6L, ELAVL2, C19orf25, ARFRP1,
MUL1, ERRFI1, PYCR3, ZNF213, RPL13AP5, SLC26A6, CARS2, GLOD4, AP5M1, ZNF577, BMPR1A, MCOLN1, PAXX, AHNAK2, CKAP4, RIMS3, GNPTG, PABPC1L2A, TXNL4A, ACSF2, FKBP8, ZNF501, U2AF1, MBOAT1, RAB15,
DENND6B, UBE2B, POLR1H, ENPP4, LOC100289341, LOC100134713, PBX3, RPS12, DNLZ, ORAI2, DCTN6, ANKS6, NSUN3, SLC71A2, ASCC3, VAV3, IQGAP2, GLMN, SLITRK5, S1PR5, FRMPD1, CXCL1, TLX1, VPS54, ATG12,
NCMAP, SNRPB, TSC1, TRPV6, SLC16A12, RABL3, COL26A1, RAMP3, UCHL5, ELMOD3, GABPB1-IT1, SLC9A8, AQP5, LINC01565, RCC1, SEPTIN5, TXNIP, PHF24, DPH3, LOC100129961, PF4, SNX13, PIN1, PSD2, ARMH4,
TATDN1, CEP192, JUND, POLD4, RNF144B, WDR55, TBX6, ZNF33B, WDSUB1, AP5S1, MMP23B, H2AC12, ZBTB45, DKKL1, H1-4, PPP1R35, SLC25A19, TRPV4, EIF2B4, TCAIM, TP53INP1, ZNF132, TSPEAR, CCDC62, HNRNPA0,
TRAF2, TSPAN33, DCAF17, RHBG, PCDHA1, ORC1, BTD, BICRA, GNGT2, LOC340544, SIK3, LINC00092, FBXO30, PCDHGB6, MEOX2, PINX1, ASPSCR1, FSIP1, OSTM1, SLC12A2, UTP18, ANKK1, PRKCSH, VAV2, RGS22,
DKK1, ANKS1B, ZNF324B, FCHSD2, SLX4, EMC10, PPP1R9B, TAF1A, AGPAT3, TM2D3, ZNF620, MED24, MIPOL1, BBS9, IARS1, LINC01138, ATP5F1C, SLC33A2, ARL1, EML1, ABLIM2, SEL1L3, DNPEP, RNF166, ABCC4,
AGBL4, ASAH2B, GMDS, VPS26B, CEP162, AGO4, LOC100505746, MIR3180-5, PREPL, C6orf52, MYNN, MT1H, HS3ST6, USP45, PM20D1, RGP1, CDHR3, GGCX, ACSL1, CCDC77, STAG3L2, PMS2, LOC253039, WDR83OS, CTNNA1,
ZNF568, C12orf56, ARL15, HARS1, KCTD19, PPP2R2C, RPL36A, TRAIP, ZNF317, CRISPLD1, STAM, MIR302A, RMI1, ARHGAP18, VOPP1, B9D2, GTF3C1, ZMYM2, JRKL, LOC100507266, ZBED3, PRRG4, SF3B2, ATP6V0A4, ERBB3,
TTC27, GABRD, EXOSC9, LPCAT3, RAET1L, TUBE1, ZNF846, RPIA, PALM2AKAP2, SGF29, LIMD2, DTYMK, PLEKHG3, CAPN10, IL10RA, POMC, ERC1, RAB28, RPS6KA6, MIR155HG, CENPA, RNF123, DNAJC17, URB1, CLEC4GP1,
SLC13A3, PNN, YAE1, IFT122, MTERF1, ZNF461, ZNF573, ZNF326, TIRAP, MIR4665, TAF2, RASGRP1, IL17RC, ZNF160, CAMK2N2, SUMO3, ZCCHC14, TRMT2A, KCNB2, FARP1, DIAPH3, CCDC28A, BANP, STIM1, RECQL4,
POLR1C, RABEP2, SLC20A1, LSR, ZNF778, COA7, PDE8B, PEX11A, DDOST, CBLL1, MEI1, HSDL2, DOCK2, ZNF140, CARMIL2, RALBP1, DCHS1, ALG8, DNAJC25, RPL39L, CPEB3, EIF3I, FNTA, OTX2, CIT,
GUF1, SKIC3, SLC39A6, SLC4A4, TTC38, MARCKSL1, MOGAT1, DDX41, FBXO48, GABRG3, CIPC, CCT6B, POLR2F, NKAPD1, HES3, LOC727710, CLTA, E2F4, TMEM214, RAPGEF3, TTC14, HARS2, CAMK2G, DIXDC1, HCFC2,
ING4, PRIM1, UTP11, ARL4D, PACRGL, SNX33, CFAP410, NEK2, RHOQ, KCNN2, SYN1, NDUFA7, ZCCHC7, CDK5R1, GTF2I, TEN1, TCEA3, TRPC7, TRPT1, OFD1, EOMES, ABHD12B, CGGBP1, TUBGCP6, SOX1,
TRMT61B, IHH, LRPAP1, C1GALT1C1, COX7B, LOC100288069, RICTOR, QSOX1, EFHC2, RGS7BP, SLC35D3, ATP7A, GCOM1, SLC25A27, TENT2, ANXA4, MTHFSD, RIT1, MCRS1, PRKCA, LOC100287765, HNRNPA1L2, PASK, FHOD3, PSME1,
NIT2, MRPS16, UBE2E2, NDUFAF1, ZNF266, SFSWAP, CWC25, NSRP1, FBLN5, POP5, SLC18B1, USPL1, SBSPON, HAUS8, LOC100506844, ZMYND10, EIF1, CCDC82, EHMT1, TPP2, OXGR1, CHDH, TM6SF2, GGH, FAM229B,
RBBP4, SNX25, IAH1, TEDC2, SLC10A3, CPLANE1, MIR574, ZNF691, MATCAP2, NSUN6, CPSF7, RPP38-DT, CFAP210, ABCB8, SP110, SELENOM, FHIT, C12orf60, JPX, PRKAA1, USP48, DPY19L2P2, TOB2P1, RPUSD4, MEGF9,
ZNF214, RSPRY1, SLC2A6, MCM8, SNHG20, USP11, MBOAT2, MRPL49, RCE1, TSPAN2, ZC3H6, ISCU, ATF7IP, DUS4L, NFKBIB, SPATA24, SCG5, SETX, LCMT1, H1-0, IRS4, PHTF2, POLA2, CUL9, GSTT1,
VWA3B, LIAS, DZIP3, DPY19L3, THADA, GON4L, ANKRD50, MTG2, LAMA5, CEP70, IFITM2, ZSWIM3, MRPL41, ZMAT1, PTF1A, LOC392232, CSTF1, LEPROT, SATB2, NCS1, DMRT3, PSRC1, FAR1, C2CD4C, YTHDF3,
ZNF687, SNRPA, ZNF57, GJA4, SIKE1, NDUFAF3, CD24, LOC283683, SDHAP3, RPL36A-HNRNPH2, NAA10, FAN1, NVL, ATP5ME, MIR503, UTP25, EAF1, FANCI, ZER1, MPV17, GTF2H1, SNCAIP, BNC2, MYZAP, SSTR5,
TMEM151B, PIP5KL1, ANKRD13A, MED18, DNAJC30, PSMG1, HDGFL3, TPD52L2, HYKK, RNF44, SMPD1, LOC100506368, ULK1, NUDT22, ADCY9, RANBP9, SQLE, CCDC134, C6orf120, CHERP, PTRH1, DSEL, CCDC171, VSTM2A, WTIP,
YIPF3, MIR2861, PURA, GBA1LP, IQCB1, SRXN1, ZNF665, PHKA2, AFG3L2, FOXO4, CAMK4, SEMA3G, AP4B1, COL16A1, THYN1, NDUFB9, ING2, FBXO10, SERPINE2, NDUFS7, COMT, GOLGA5, RWDD3, FN3K, PREX2,
TNFAIP8, PGBD2, CCDC169-SOHLH2, SLC12A5, SLC7A3, CDC25C, SNORD25, SAP18, MIR935, LOC148189, MSX1, RWDD4, PPP1R2, ZNF398, RNF32, MEGF10, MRPS31, SANBR, GAK, GAS7, C9orf43, TRNP1, PIP4K2B, LOC100129518, TAF1D,
TEP1, ITGB3BP, GALK2, DOK7, COX7A2, SRRM2, CNST, MTOR, FKTN, FBLN2, RCHY1, CYRIB, CCDC169, ST8SIA5, CENPQ, ZNF22-AS1, KLF10, DPEP3, JRK, CDK5RAP2, HEXIM1, RIOK1, LOC200726, PRR13, HYCC2,
SNAPC2, ZNF529, KIF20B, ZNF275, SRSF11, ATG14, PAK6-AS1, EFL1, CLTC, UBA52, TMEFF2, LOC100272217, PSMD14, MTAP, CDH24, ACO1, LOC254128, DRC1, GLOD5, LPP, ULBP2, LOC100505483, TAGLN, DENND5A, TBP,
ARID3B, UBXN1, DHCR7, RAB24, GCC2, DHX38, EIF3D, STRAP, WFIKKN1, OPA1, GATC, BIRC2, TLE4, SLC25A32, TIGD4, DNAJC6, IBTK, CNOT4, MYL9, LRIG2, KIZ, ZBED5, SRCIN1, GBA1, ZNF527,
KLF11, PROCR, PRPF38B, SOCS1, ZBED11, SLC39A9, PRPF6, FLJ40852, RNF167, OVOL2, BCL7C, HS1BP3, COA1, PRKCQ, UBE2G2, RSPO4, CMTM8, ATP2B2, MEF2A, ZSWIM4, H2BC12, TRABD2A, BROX, GFPT2, RNPEPL1,
CKLF-CMTM1, LGI2, REXO4, SGTA, PRRG3, NAP1L5, PITX3, RUSC1-AS1, C11orf24, FLAD1, CSTF2T, FAU, ANAPC4, MIR4513, SORT1, KRAS, YWHAB, RNF4, SNX17, ARL5B, ZNF197, S100A6, ZFP3, TAPT1-AS1, MIR4785,
ARAP2, SCT, AQP3, FBXL9P, ANTKMT, EIF3M, QRSL1, NARS1, ZSCAN21, TIMM17B, PMS2P1, PKHD1L1, TRPC4AP, TAF6, SGMS1, DDX54, GBA2, TIMM9, AP1M2, CPLX3, GYS1, HSD17B11, S100A13, H3C11, BET1,
ADGRG6, SELENOO, GNB1L, HYDIN, LINC01816, H1-3, MON1B, AP5Z1, MRPS18A, ANKRD17, SMIM15, SHISA2, CHFR, NSD1, MCM2, DERL3, RBM33, COQ9, ARL14EP, PDK1, ZBTB8B, STAT1, MYOF, PHOSPHO1, TLCD3A,
NATD1, SMO, P4HB, COL25A1, ANKIB1, PUF60, NTSR1, CCDC88C, PAPOLA, SKAP2, COX7C, TNK1, SMG9, ZWINT, DPPA4, EIF1AX, YBX1, LYRM7, LRIF1, LMCD1, KIF22, GMFB, FLCN, RUSC2, BBS10,
UBP1, MRPL33, ZNF324, TBX20, PPP2R5B, PSMD7, FUS, ZNF514, MED8, RBM42, NUF2, EPHB4, PLS1, NDUFAF5, DSTN, DESI1, SLC39A13, AKR7A2, NCAPG, SYNJ2, NEBL, GMPPB, ZNF382, RFNG, LOC401980,
TAX1BP3, LOC100506874, BTBD2, FBXL18, CTSL, ZSCAN16, MAP4K4, ACP2, CXADR, RFX5, SVOP, XRN2, LARP1, SLC35B3, C10orf53, CYB5R3, EFCAB13, CCT8, ADSS1, RBSN, NPY4R, LDHC, TMEM219, ZNF425, HNRNPC,
CRLF1, CCDC61, RETSAT, RAB13, KCNT1, SLTM, MIAT, TSGA10IP, ATP5MC2, DDX19A, TDP2, LRP3, ZNF767P, LIMS1, URM1, NDUFAF6, SPATA2, XRCC1, ZNF286A, GLUL, POLR3D, NARS2, MIR320A, NEK4, TSN,
CIMAP3, XPO4, GUSBP2, TEX9, TNRC6A, ITPR1, ZFR2, ACADSB, BCAT1, ABTB1, LLGL2, DGKE, HSPE1, CDKL5, TRIM68, LSM14A, UBE2V2, HSPE1-MOB4, ARMC10, MIR4523, AGPS, NAA38, ADD1, PAX6-AS1, DHRS4L2,
EMP2, QSER1, FAM227B, SNHG9, PPM1L, TMEM150A, MCCC2, C1QTNF12, STPG2, DCAKD, ZNHIT3, MALAT1, RPS3A, VPS13C, TXN2, QNG1, SARM1, TUSC2, TM6SF1, NKX2-2, LOC645513, PCDH8, SHOC2, HMGN5, BRINP2,
FAM120A2P, UQCRFS1, SPMIP4, MOAP1, PHF2, LMBRD2, CBX3, TMEM221, MYO5A, FGF5, SF3A1, TRIM25, RAB2B, BRD3, TMEM54, SLC12A7, PPP1R37, MST1R, TEX261, FBXL5, LPCAT4, NAB1, NOL4, DRC11

Set: KDM4A H1-hESC hg19
